SLC30A6
Homo sapiens, miEAA, NPInter mature

microRNAs (2):
hsa-miR-6835-3p, hsa-miR-9-3p
